Organism: Aspergillus nidulans FGSC A4
Source: Gene Ontology annotations
Aspect: molecular function
Evidence codes: IEA electronic annotation

Genes annotated directly (2):
- ANIA_10450: enables, IEA
- ANIA_10721 (RNA methylation protein TRM112): contributes to, IEA

GO term: tRNA (guanine(10)-N2)-methyltransferase activity
Catalysis of the reaction: guanosine(10) in tRNA + S-adenosyl-L-methionine = H+ + N(2)-methylguanosine(10) in tRNA + S-adenosyl-L-homocysteine.
Identifier: GO:0160102
Synonyms: tRNA (guanine(10)-N(2))-methyltransferase activity; tRNA (guanosine(10)-N(2))-methyltransferase activity
Parent terms: is a N-methyltransferase activity; is a tRNA (guanine) methyltransferase activity
